Organism: Homo sapiens
Source: Harmonizome dataset PFOCR Pathway Figure Associations 2024
Set type: pathway
Association: protein-pathway associations extracted from figures in published literature
Measurement: association by literature curation

Genes (10):
- AIM2 (absent in melanoma 2)
- CGAS (cyclic GMP-AMP synthase)
- GSDMD (gasdermin D)
- IRF3 (interferon regulatory factor 3)
- MED12 (mediator complex subunit 12)
- METTL14 (methyltransferase 14, N6-adenosine-methyltransferase non-catalytic subunit)
- MYD88 (MYD88 innate immune signal transduction adaptor)
- NLRP3 (NLR family pyrin domain containing 3)
- SIRT3 (sirtuin 3)
- TLR4 (toll like receptor 4)

Gene list: PMC10708146__F2
GSDMD-mediated pyroptosis in DCM (Pathway Figure Optical Character Recognition, )
Study: PMC10708146
Link: https://pfocr.wikipathways.org/figures/PMC10708146__F2.html
